Organism: Danio rerio
Source: Alliance of Genome Resources disease annotations
Evidence codes: IEA electronic annotation

Associated genes (5):
- si:ch73-383l1.1 (si:ch73-383l1.1): marker via orthology, IEA based on Erbb4 (Rno)
- erbb4b (erb-b2 receptor tyrosine kinase 4b): marker via orthology, IEA based on Erbb4 (Rno)
- spp1 (secreted phosphoprotein 1): implicated via orthology, IEA based on Spp1 (Rno)
- erbb4a (erb-b2 receptor tyrosine kinase 4a): marker via orthology, IEA based on Erbb4 (Rno)
- tnfa (tumor necrosis factor a (TNF superfamily, member 2)): marker via orthology, IEA based on Tnf (Rno)

Disease: radiculopathy
A peripheral nervous system disease that is characterized by the pinching of a nerve root in the spine and has symptoms of pain, weakness, numbness and tingling.
Identifier: DOID:4306
Synonyms: cervical radiculopathies; Cervical Radiculopathy; Nerve Root Avulsion; nerve root avulsions; Nerve Root Compression; Nerve Root Compressions
Parent terms: is a peripheral nervous system disease
